GO term: mitochondrial transmembrane transport
Species: Dictyostelium discoideum
Database: Gene Ontology annotations
Description: The process in which a solute is transported from one side of a membrane to the other into, out of or within a mitochondrion.
Identifier: GO:1990542
Parent terms: is a mitochondrial transport; is a transmembrane transport
Child terms with annotated genes: import into the mitochondrion (13); mitochondrial L-ornithine transmembrane transport (4)
Aspect: biological process
Evidence codes: IBA biological aspect of ancestor; IEA electronic annotation

Genes annotated directly (3):
- sfxn (tricarboxylate carrier family protein): involved in, IBA
- porA (hypothetical protein): involved in, IBA
- mcfH (mitochondrial substrate carrier family protein): involved in, IEA

Further genes annotated to more specific terms (17):
tom7, dnajc19, mcfD, mcfL, tom40, DDB_G0267508, DDB_G0268478, timm16, grpE, mcfY, romo1, DDB_G0286541, DDB_G0270196, DDB_G0292818, mcfS, timm17, DDB_G0291892
